# polymicrogyria

Organism: Homo sapiens
Source: Rat Genome Database disease ontology annotations
Evidence codes: IAGP association of genotype and phenotype

A brain disease that is characterized by malformation of the developing brain characterized by abnormal cortical lamination and an unusual folding pattern of the cerebral cortex such that all or part of the brain surface is taken up by an excessive number of small folds (gyri).

Genes annotated directly (42):
- POLR3A (RNA polymerase III subunit A): IAGP from ClinVar PMID:25741868
- ACOX1 (acyl-CoA oxidase 1): IAGP from ClinVar PMID:25741868
- DYNC1H1 (dynein cytoplasmic 1 heavy chain 1): IAGP from ClinVar PMID:25741868
- TUBB3 (tubulin beta 3 class III): IAGP from ClinVar PMID:25741868
- LINGO4 (leucine rich repeat and Ig domain containing 4): IAGP from ClinVar PMID:29706646
- CCND2 (cyclin D2): IAGP from ClinVar; IAGP from ClinVar PMID:25741868
- TUBB2B (tubulin beta 2B class IIb): IAGP from ClinVar; IAGP from ClinVar PMID:25741868
- LAMB1 (laminin subunit beta 1): IAGP from ClinVar PMID:25741868
- HECTD1 (HECT domain E3 ubiquitin protein ligase 1): IAGP from ClinVar PMID:25741868
- MAN2B1 (mannosidase alpha class 2B member 1): IAGP from ClinVar PMID:16199547
- PEX5 (peroxisomal biogenesis factor 5): IAGP from ClinVar PMID:25741868
- COL11A1 (collagen type XI alpha 1 chain): IAGP from ClinVar PMID:25741868
- FLNA (filamin A): IAGP from ClinVar PMID:16299064
- TSC2 (TSC complex subunit 2): IAGP from ClinVar PMID:25741868
- SPTAN1 (spectrin alpha, non-erythrocytic 1): IAGP from ClinVar PMID:25741868
- SLC2A1 (solute carrier family 2 member 1): IAGP from ClinVar PMID:25741868
- TMEM161B (transmembrane protein 161B): IAGP from ClinVar PMID:25741868
- CTU2 (cytosolic thiouridylase subunit 2): IAGP from ClinVar PMID:25741868
- MECP2 (methyl-CpG binding protein 2): IAGP from ClinVar PMID:25741868
- PTPN11 (protein tyrosine phosphatase non-receptor type 11): IAGP from ClinVar PMID:11992261
- OFD1 (OFD1 centriole and centriolar satellite protein): IAGP from ClinVar PMID:25741868
- EHMT1 (euchromatic histone lysine methyltransferase 1): IAGP from ClinVar PMID:25741868
- DDX3X (DEAD-box helicase 3 X-linked): IAGP from ClinVar PMID:22722829; IAGP from ClinVar PMID:25741868
- ALDH7A1 (aldehyde dehydrogenase 7 family member A1): IAGP from ClinVar PMID:16491085
- PIK3CA (phosphatidylinositol-4,5-bisphosphate 3-kinase catalytic subunit alpha): IAGP from ClinVar PMID:22729224
- CWC27 (CWC27 spliceosome associated cyclophilin): IAGP from ClinVar PMID:25741868
- LAMA5 (laminin subunit alpha 5): IAGP from ClinVar PMID:25741868
- FH (fumarate hydratase): IAGP from ClinVar PMID:15663510
- SETD5 (SET domain containing 5): IAGP from ClinVar PMID:32581362
- ADGRG1 (adhesion G protein-coupled receptor G1): IAGP from ClinVar; IAGP from ClinVar PMID:15044805
- NEXMIF (neurite extension and migration factor): IAGP from ClinVar PMID:25741868
- KDM5B (lysine demethylase 5B): IAGP from ClinVar PMID:25741868
- MTOR (mechanistic target of rapamycin kinase): IAGP from ClinVar PMID:25741868
- COL4A2 (collagen type IV alpha 2 chain): IAGP from ClinVar PMID:22209247
- ATP1A2 (ATPase Na+/K+ transporting subunit alpha 2): IAGP from ClinVar PMID:16088919
- WDR62 (WD repeat domain 62): IAGP PMID:21834044; IAGP from ClinVar PMID:25741868
- IQSEC2 (IQ motif and Sec7 domain ArfGEF 2): IAGP from ClinVar PMID:25741868
- LAMA2 (laminin subunit alpha 2): IAGP from ClinVar PMID:18700894
- AMER1 (APC membrane recruitment protein 1): IAGP from ClinVar PMID:19079258
- FGFR3 (fibroblast growth factor receptor 3): IAGP from ClinVar PMID:10671061
- PPP2R1A (protein phosphatase 2 scaffold subunit Aalpha): IAGP from ClinVar PMID:25741868
- RASGRF1 (Ras protein specific guanine nucleotide releasing factor 1): IAGP from ClinVar PMID:25741868

Genes annotated directly: IAGP from ClinVar (9):
- ABCC9 (ATP binding cassette subfamily C member 9)
- ATAD3A (ATPase family AAA domain containing 3A)
- BASP1 (brain abundant membrane attached signal protein 1)
- BORCS5 (BLOC-1 related complex subunit 5)
- IGDCC4 (immunoglobulin superfamily DCC subclass member 4)
- PDHA1 (pyruvate dehydrogenase E1 subunit alpha 1)
- SCN2A (sodium voltage-gated channel alpha subunit 2)
- SPTBN4 (spectrin beta, non-erythrocytic 4)
- STXBP1 (syntaxin binding protein 1)

Further genes annotated to more specific terms (9):
- COL3A1 (collagen type III alpha 1 chain)
- DDX23 (DEAD-box helicase 23)
- DENND5A (DENN domain containing 5A)
- FIG4 (FIG4 phosphoinositide 5-phosphatase)
- NUS1 (NUS1 dehydrodolichyl diphosphate synthase subunit)
- PI4KA (phosphatidylinositol 4-kinase alpha)
- RTTN (rotatin)
- SCN3A (sodium voltage-gated channel alpha subunit 3)
- TUBA1A (tubulin alpha 1a)

Identifier: DOID:0080918
Synonyms: Cerebral Micropolygyria; Cerebral Micropolygyrias; Cerebral Polymicrogyria; Cerebral Polymicrogyrias; Micropolygyria; Micropolygyrias
Parent terms: is a Malformations of Cortical Development, Group III
Child terms with annotated genes: bilateral generalized polymicrogyria (1); complex cortical dysplasia with other brain malformations 14A (2); bilateral parasagittal parieto-occipital polymicrogyria (1); complex cortical dysplasia with other brain malformations 14B (7); Polymicrogyria with or without Vascular-Type Ehlers-Danlos Syndrome (1); FETAL AKINESIA, RESPIRATORY INSUFFICIENCY, MICROCEPHALY, POLYMICROGYRIA, AND DYSMORPHIC FACIES (1); Microcephaly, Short Stature, and Polymicrogyria with or without Seizures (1)
